Organism: Sus scrofa
Source: Gene Ontology annotations
Aspect: biological process
Further genes annotated only to more specific terms: 690
Evidence codes: IBA biological aspect of ancestor; IEA electronic annotation; ISS sequence or structural similarity

Genes annotated directly (2):
- LAMC1 (laminin subunit gamma 1): involved in, IBA; IEA
- WT1 (WT1 transcription factor): involved in, ISS

Genes annotated directly: involved in, IEA (25):
- DHCR24 (24-dehydrocholesterol reductase)
- PTF1A (pancreas associated transcription factor 1a)
- LRP5 (LDL receptor related protein 5)
- TGFB2 (transforming growth factor beta 2)
- LRP6 (LDL receptor related protein 6)
- COL14A1 (collagen type XIV alpha 1 chain)
- PRICKLE1 (prickle planar cell polarity protein 1)
- GATA4 (GATA binding protein 4)
- WNT7B (Wnt family member 7B)
- COL6A1 (collagen type VI alpha 1 chain)
- GDNF (glial cell derived neurotrophic factor)
- SMO (smoothened, frizzled class receptor)
- TIE1 (tyrosine kinase with immunoglobulin like and EGF like domains 1)
- NOTCH4 (notch receptor 4)
- GATA5 (GATA binding protein 5)
- CER1 (cerberus 1, DAN family BMP antagonist)
- BMPR2 (bone morphogenetic protein receptor type 2)
- GSC (goosecoid homeobox)
- SHH (sonic hedgehog signaling molecule)
- DLG5 (discs large MAGUK scaffold protein 5)
- GATA6 (GATA binding protein 6)
- ITGA8 (integrin subunit alpha 8)
- COL12A1 (collagen type XII alpha 1 chain)
- WNT7A (Wnt family member 7A)
- LOXL3 (lysyl oxidase like 3)

Genes annotated directly: involved in, IBA (19):
- LAMA1 (laminin subunit alpha 1)
- LAMA2 (laminin subunit alpha 2)
- LAMA5 (laminin subunit alpha 5)
- LAMB1 (laminin subunit beta 1)
- LAMB2 (laminin subunit beta 2)
- LAMB3 (laminin subunit beta 3)
- LAMB4 (laminin subunit beta 4)
- LAMC2 (laminin subunit gamma 2)
- LAMC3 (laminin subunit gamma 3)
- MEGF9 (multiple EGF like domains 9)
- NR5A1 (nuclear receptor subfamily 5 group A member 1)
- NR5A2 (nuclear receptor subfamily 5 group A member 2)
- NTN1 (netrin 1)
- NTN3 (netrin 3)
- NTN4 (netrin 4)
- NTN5 (netrin 5)
- NTNG1 (netrin G1)
- NTNG2 (netrin G2)
- USH2A (usherin)

GO term: tissue development
The process whose specific outcome is the progression of a tissue over time, from its formation to the mature structure.
Identifier: GO:0009888
Synonyms: histogenesis
Parent terms: is a anatomical structure development
Child terms with annotated genes: trabecular meshwork development (2); ectoderm development (1); endoderm development (35); mesoderm development (28); epidermis development (134); biomineral tissue development (32); decidualization (8); mucosa-associated lymphoid tissue development (2); bone marrow development (4); tissue morphogenesis (216); lateral line development (2); epithelium development (451); mesenchyme development (98); muscle tissue development (118); connective tissue development (64); ganglion development (11); cardiac jelly development (1)
